# regulation of cellular biosynthetic process (part 2 of 2)

Organism: Homo sapiens
Source: Harmonizome dataset GO Biological Process Annotations 2015
Set type: biological process

Any process that modulates the frequency, rate or extent of the chemical reactions and pathways resulting in the formation of substances, carried out by individual cells. (Gene Ontology, GO_0031326)

Genes, continued:
NR4A3, NR5A1, NR5A2, NR6A1, NRARP, NRBF2, NRF1, NRG1, NRIP1, NRIP2, NRL, NSD1, NSD2, NSD3, NSUN4, NTF3, NTRK1, NTRK2, NTRK3, NUCLEOLIN, NUFIP1, NUP62, NUPR1, OGA, OGFOD1,
OGG1, OGT, OLIG1, OLIG2, OLIG3, ONECUT1, ONECUT2, ONECUT3, OPRD1, OPRM1, OR7D2, ORC1, ORC2, ORMDL1, ORMDL2, OSM, OSR1, OSR2, OSTN, OTP, OTUD7B, OTULIN, OTX1, OTX2, OVOL1,
OVOL2, OVOL3, OXER1, P2RX4, P2RY1, P2RY11, P2RY13, PA2G4, PABPC1, PADI2, PADI4, PADI6, PAF1, PAIP1, PAIP2, PAIP2B, PAK3, PAK6, PALM, PAOX, PARK7, PARM1, PARP1, PARP10, PARP14,
PARP15, PASK, PATL2, PATZ1, PAWR, PAX1, PAX2, PAX3, PAX4, PAX5, PAX6, PAX7, PAX8, PAX9, PAXBP1, PAXIP1, PBRM1, PBX1, PBX2, PBX3, PBX4, PBXIP1, PCBD1, PCBD2, PCGF1,
PCGF2, PCGF3, PCGF5, PCGF6, PCID2, PCNA, PDCD4, PDE2A, PDE8A, PDE8B, PDGFA, PDGFB, PDGFC, PDGFRA, PDGFRB, PDHA1, PDHB, PDHX, PDK1, PDK2, PDK3, PDK4, PDLIM1, PDP1, PDP2,
PDPK1, PDPR, PDS5A, PDX1, PEG3, PELI1, PELP1, PER1, PER2, PER3, PERM1, PEX14, PEX2, PF4, PFDN1, PFDN5, PFN1, PGBD1, PGR, PHB1, PHB2, PHF1, PHF10, PHF11, PHF12,
PHF14, PHF19, PHF2, PHF20, PHF21A, PHF5A, PHF6, PHF8, PHIP, PHOX2A, PHOX2B, PHTF1, PHTF2, PIAS1, PIAS2, PIAS3, PIAS4, PICALM, PID1, PIDD1, PIF1, PIK3R1, PIK3R2, PIM1, PIM2,
PINK1, PINX1, PIR, PITX1, PITX2, PITX3, PIWIL1, PIWIL2, PIWIL3, PIWIL4, PKD1, PKD2, PKHD1, PKIA, PKIG, PKN1, PKN2, PKNOX1, PKNOX2, PLA2G10, PLA2G1B, PLA2G6, PLAC8, PLAG1, PLAGL1,
PLAGL2, PLCB1, PLEK, PLIN5, PLK1, PLK3, PLPP3, PLRG1, PLSCR1, PML, PNN, PNRC1, PNRC2, POFUT1, POGK, POLA1, POLDIP3, POLR2A, POLR2B, POLR2C, POLR2D, POLR2E, POLR2F, POLR2G, POLR2H,
POLR2I, POLR2J, POLR2K, POLR2L, POLR3C, POLR3F, POLR3G, POMC, POR, POT1, POU1F1, POU2AF1, POU2F1, POU2F2, POU2F3, POU3F1, POU3F2, POU3F3, POU3F4, POU4F1, POU4F2, POU4F3, POU5F1, POU5F1B, POU5F2,
POU6F1, POU6F2, PPARA, PPARD, PPARG, PPARGC1A, PPARGC1B, PPID, PPIE, PPM1A, PPM1F, PPP1CA, PPP1CB, PPP1R12A, PPP1R13L, PPP1R15A, PPP1R3B, PPP1R3D, PPP1R3F, PPP1R3G, PPP1R8, PPP2CA, PPP2R1A, PPP3CA, PPP3CB,
PPP3R1, PPP4R3A, PPP4R3B, PPRC1, PQBP1, PRAME, PRAMEF1, PRAMEF15, PRAMEF16, PRAMEF17, PRAMEF2, PRAMEF22, PRAMEF6, PRDM1, PRDM10, PRDM12, PRDM13, PRDM14, PRDM15, PRDM16, PRDM2, PRDM4, PRDM5, PRDM6, PRDM7,
PRDM8, PRDM9, PRDX3, PRDX5, PREB, PRG3, PRG4, PRICKLE1, PRKAA1, PRKAA2, PRKAB2, PRKAG2, PRKAR1A, PRKCA, PRKCB, PRKCD, PRKCH, PRKCI, PRKCQ, PRKCZ, PRKD1, PRKD2, PRKDC, PRKN, PRMT1,
PRMT2, PRMT3, PRMT5, PRMT6, PRMT7, PRMT8, PRNP, PROP1, PROX1, PROX2, PRPF6, PRR13, PRR16, PRRX1, PRRX2, PSEN1, PSIP1, PSMA6, PSMC3, PSMC3IP, PSMC5, PSMD10, PSMD9, PSPC1, PSRC1,
PSTK, PTCD3, PTCH1, PTEN, PTF1A, PTGES2, PTGIR, PTGIS, PTGS2, PTH, PTH1R, PTHLH, PTK2B, PTOV1, PTPN14, PTPN2, PTPRK, PTTG1, PTX3, PUF60, PUM1, PUM2, PUM3, PURA, PURB,
PUS1, PXYLP1, PYCARD, PYDC1, PYGO1, PYM1, QKI, RAB7B, RAC1, RACK1, RAD17, RAD21, RAD54L2, RAF1, RAI1, RALGAPA1, RAMP1, RAMP2, RAMP3, RAN, RANBP2, RAP2C, RAPGEF2, RARA, RARB,
RARG, RASD1, RASL11A, RAX, RAX2, RB1, RB1CC1, RBBP4, RBBP5, RBBP7, RBBP8, RBCK1, RBFOX2, RBL1, RBL2, RBM15, RBM15B, RBM3, RBM39, RBM4, RBM4B, RBM8A, RBMS3, RBMX, RBMXL1,
RBPJ, RBPJL, RBPMS, RBX1, RCAN1, RCBTB1, RCOR1, RCOR2, RCOR3, RCVRN, RECQL5, REL, RELA, RELB, RELN, RERE, REST, RET, REXO4, RFC1, RFX1, RFX2, RFX3, RFX4, RFX5,
RFX6, RFX7, RFX8, RFXANK, RFXAP, RGCC, RGMA, RGMB, RGS14, RGS2, RHEBL1, RHOG, RHOH, RHOQ, RHOXF1, RHOXF2, RHOXF2B, RIDA, RIGI, RING1, RIOX1, RIOX2, RIPK1, RIPK2, RIPK3,
RIPPLY1, RIPPLY3, RITA1, RLF, RLIM, RLN2, RNASEL, RNF10, RNF111, RNF128, RNF139, RNF14, RNF141, RNF168, RNF187, RNF2, RNF20, RNF25, RNF31, RNF4, RNF41, RNF6, RNF8, ROR2, RORA,
RORC, RPAP2, RPL13A, RPL38, RPL6, RPRD1A, RPRD1B, RPS14, RPS27A, RPS27L, RPS3, RPS4X, RPS5, RPS6KA1, RPS6KA2, RPS6KA3, RPS6KA4, RPS6KA5, RPS6KA6, RPS6KB1, RPS6KB2, RPS9, RPTOR, RREB1, RRM2,
RRN3, RRP8, RSF1, RTF1, RTRAF, RUNDC3A, RUNX1, RUNX1T1, RUNX2, RUNX3, RUVBL1, RUVBL2, RWDD3, RXFP2, RXRA, RXRB, RXRG, RYBP, RYR2, S100A1, S100A11, S100A12, S100A8, S100A9, S1PR1,
SACK1G, SAFB, SAFB2, SALL1, SALL2, SALL3, SALL4, SAMD11, SAMD4A, SAMD4B, SAMD8, SAP130, SAP18, SAP25, SAP30, SAP30BP, SAP30L, SARNP, SATB1, SATB2, SBNO1, SBNO2, SCAI, SCAND1, SCAND3,
SCAP, SCARB1, SCGB1A1, SCMH1, SCML1, SCML2, SCML4, SCRT1, SCRT2, SCX, SCYL1, SDHAF3, SEC14L2, SECISBP2, SELENOS, SELENOT, SEMA4D, SENP1, SENP2, SEPSECS, SERP1, SERPINA12, SERPINE1, SERPINF2, SERTAD1,
SERTAD2, SERTAD3, SESN2, SET, SETD1A, SETD1B, SETD2, SETD3, SETD6, SETD7, SETDB1, SETDB2, SETSIP, SETX, SF1, SFMBT1, SFMBT2, SFPQ, SFRP1, SFRP2, SFRP4, SFRP5, SFSWAP, SFTPD, SGF29,
SGK1, SH2B1, SHC1, SHH, SHOX, SHOX2, SIAH2, SIGIRR, SIM1, SIM2, SIN3A, SIN3B, SIRT1, SIRT2, SIRT4, SIRT5, SIRT7, SIX1, SIX2, SIX3, SIX4, SIX5, SIX6, SKAP1, SKI,
SKIC8, SKIL, SKOR1, SKOR2, SLA2, SLC11A1, SLC24A5, SLC26A3, SLC27A1, SLC2A4RG, SLC30A9, SLC35B4, SLC39A5, SLC40A1, SLC51B, SLC9A1, SLIRP, SLTM, SMAD1, SMAD2, SMAD3, SMAD4, SMAD5, SMAD6, SMAD7,
SMAD9, SMARCA1, SMARCA2, SMARCA4, SMARCA5, SMARCAD1, SMARCAL1, SMARCB1, SMARCC1, SMARCC2, SMARCD1, SMARCD2, SMARCD3, SMARCE1, SMC1A, SMC3, SMO, SMURF1, SMURF2, SMYD1, SMYD2, SMYD3, SNAI1, SNAI2, SNAI3,
SNAPC1, SNAPC2, SNAPC3, SNAPC4, SNAPC5, SNCA, SND1, SNF8, SNIP1, SNW1, SNX6, SOAT1, SOD2, SOHLH1, SORBS1, SORBS3, SOST, SOX1, SOX10, SOX11, SOX12, SOX13, SOX14, SOX15, SOX17,
SOX18, SOX2, SOX21, SOX3, SOX30, SOX4, SOX5, SOX6, SOX7, SOX8, SOX9, SP1, SP100, SP110, SP140, SP140L, SP2, SP3, SP4, SP5, SP6, SP7, SP8, SP9, SPAG8,
SPATA24, SPDEF, SPEN, SPHK1, SPI1, SPIB, SPIC, SPZ1, SQSTM1, SRA1, SRC, SRCAP, SREBF1, SREBF2, SRF, SRFBP1, SRP9, SRRT, SRSF1, SRSF10, SRSF2, SRY, SS18, SS18L1, SSBP2,
SSBP3, SSRP1, SSU72, SSX1, SSX3, SSX5, SSX7, ST18, STAG2, STAT1, STAT2, STAT3, STAT4, STAT5A, STAT5B, STAT6, STC2, STING1, STK11, STK16, STK36, STN1, STOML2, STRAP, STRN3,
SUB1, SUDS3, SUFU, SUMO1, SUPT16H, SUPT20H, SUPT20HL2, SUPT3H, SUPT4H1, SUPT5H, SUPT6H, SUPT7L, SUV39H1, SUV39H2, SUZ12, SVIP, SYK, SYNCRIP, TAAR1, TAAR2, TAAR5, TAAR6, TAAR8, TAB1, TAB2,
TAB3, TACO1, TADA1, TADA2A, TADA2B, TADA3, TAF1, TAF10, TAF11, TAF12, TAF13, TAF15, TAF1A, TAF1B, TAF1C, TAF1D, TAF1L, TAF2, TAF3, TAF4, TAF4B, TAF5, TAF5L, TAF6, TAF6L,
TAF7, TAF7L, TAF8, TAF9, TAF9B, TAGLN3, TAL1, TAL2, TARBP1, TARBP2, TARDBP, TASP1, TAX1BP1, TBK1, TBL1X, TBL1XR1, TBL1Y, TBP, TBPL1, TBPL2, TBR1, TBX1, TBX10, TBX15, TBX18,
TBX19, TBX2, TBX20, TBX21, TBX22, TBX3, TBX4, TBX5, TBX6, TBXT, TCEA1, TCEA2, TCEA3, TCEAL1, TCEAL2, TCEAL3, TCEAL4, TCEAL5, TCEAL7, TCEAL8, TCEANC, TCERG1, TCF12, TCF15, TCF19,
TCF20, TCF21, TCF24, TCF25, TCF3, TCF4, TCF7, TCF7L1, TCF7L2, TCFL5, TCP10L, TDG, TDP2, TDRD3, TEAD1, TEAD2, TEAD3, TEAD4, TEF, TEFM, TENM1, TERF1, TERF2, TERF2IP, TERT,
TESC, TET1, TET2, TET3, TFAM, TFAP2A, TFAP2B, TFAP2C, TFAP2D, TFAP2E, TFAP4, TFB1M, TFB2M, TFCP2, TFCP2L1, TFDP1, TFDP2, TFDP3, TFE3, TFEB, TFEC, TFIP11, TFPT, TGFB1, TGFB1I1,
TGFB3, TGFBR1, TGFBR3, TGFBRAP1, TGIF1, TGIF2LX, TGIF2LY, TGS1, THAP1, THAP11, THAP7, THBS1, THOC1, THOC5, THRA, THRAP3, THRB, THRSP, TIA1, TIAL1, TICAM1, TICRR, TIMELESS, TIMP2, TINF2,
TIPIN, TIRAP, TLE1, TLE2, TLE3, TLE4, TLE5, TLE6, TLR1, TLR2, TLR3, TLR4, TLR5, TLR6, TLR7, TLR8, TLR9, TLX1, TLX2, TLX3, TMEM100, TMEM229A, TMEM59, TMF1, TMPO,
TNF, TNFAIP1, TNFAIP3, TNFRSF11A, TNFRSF13C, TNFRSF1A, TNFRSF4, TNFRSF8, TNFSF11, TNFSF18, TNFSF4, TNFSF8, TNIP1, TNIP2, TNKS, TNKS2, TNNI2, TNP1, TNRC18, TNRC6A, TNRC6B, TNRC6C, TOB1, TOM1L1, TONSL,
TOP2A, TOPORS, TOX, TOX2, TOX3, TOX4, TP53, TP53BP1, TP53INP1, TP53INP2, TP63, TP73, TPR, TRADD, TRAF1, TRAF2, TRAF3, TRAF5, TRAF6, TRAF7, TRAK1, TRAK2, TRAP1, TRAPPC2, TRERF1,
TRIAP1, TRIB1, TRIB2, TRIB3, TRIM11, TRIM13, TRIM14, TRIM15, TRIM16, TRIM21, TRIM22, TRIM24, TRIM25, TRIM26, TRIM27, TRIM28, TRIM29, TRIM31, TRIM32, TRIM33, TRIM34, TRIM37, TRIM38, TRIM40, TRIM5,
TRIM52, TRIM62, TRIM71, TRIM8, TRIP11, TRIP13, TRIP4, TRIP6, TRMT6, TRNAU1AP, TRNP1, TRPS1, TRRAP, TSC1, TSC2, TSC22D1, TSC22D2, TSC22D3, TSC22D4, TSFM, TSG101, TSHR, TSHZ1, TSHZ2, TSHZ3,
TSPO, TSPYL2, TSSK4, TTC21B, TTC5, TTF1, TTF2, TULP3, TULP4, TUT4, TWIST1, TWIST2, TWSG1, TXK, TXLNG, TXN, TXNIP, TYMS, TYRP1, UBA52, UBB, UBC, UBE2D1, UBE2D2, UBE2D3,
UBE2I, UBE2L3, UBE2N, UBE3A, UBN1, UBN2, UBP1, UBR2, UBTF, UCHL5, UCN, UCP1, UFL1, UHMK1, UHRF1, UIMC1, UNCX, UPF1, UPF3A, UPF3B, UQCC1, UQCC2, URI1, USF1, USF2,
USP13, USP15, USP16, USP2, USP21, USP22, USP3, USP47, USP51, USP7, USP9X, USP9Y, UTF1, UTP15, UTP4, UXT, VARS1, VARS2, VAV1, VAX1, VAX2, VDR, VEGFA, VENTX, VEZF1,
VGLL1, VGLL2, VGLL3, VGLL4, VHL, VIP, VIPAS39, VIPR2, VLDLR, VOPP1, VPS25, VPS36, VPS72, VSIR, VSX1, VSX2, WAC, WAPL, WASL, WBP2, WDR5, WDR77, WDTC1, WFS1, WIZ,
WNT1, WNT10B, WNT11, WNT2, WNT3A, WNT4, WNT5A, WNT6, WNT7A, WNT8A, WRAP53, WRNIP1, WT1, WTIP, WWC1, WWC2, WWC3, WWOX, WWP1, WWP2, WWTR1, XBP1, XCL1, XPO1, XRCC5,
XRCC6, XRN2, YAF2, YAP1, YBX1, YBX2, YBX3, YEATS2, YEATS4, YLPM1, YWHAB, YWHAH, YWHAQ, YY1, YY1AP1, YY2, ZBED3, ZBED6, ZBTB1, ZBTB10, ZBTB11, ZBTB12, ZBTB14, ZBTB16, ZBTB17,
ZBTB18, ZBTB2, ZBTB20, ZBTB21, ZBTB22, ZBTB24, ZBTB25, ZBTB26, ZBTB3, ZBTB32, ZBTB33, ZBTB34, ZBTB35, ZBTB37, ZBTB38, ZBTB39, ZBTB4, ZBTB40, ZBTB41, ZBTB42, ZBTB43, ZBTB44, ZBTB45, ZBTB46, ZBTB47,
ZBTB48, ZBTB49, ZBTB5, ZBTB6, ZBTB7A, ZBTB7B, ZBTB8A, ZBTB8B, ZBTB9, ZC3H12A, ZC3H8, ZCCHC12, ZEB1, ZEB2, ZFAT, ZFHX2, ZFHX3, ZFHX4, ZFP1, ZFP14, ZFP2, ZFP28, ZFP3, ZFP30, ZFP36,
ZFP36L1, ZFP36L2, ZFP37, ZFP41, ZFP42, ZFP57, ZFP62, ZFP64, ZFP69, ZFP69B, ZFP82, ZFP90, ZFP92, ZFPL1, ZFPM1, ZFPM2, ZFX, ZFY, ZFYVE16, ZGLP1, ZGPAT, ZHX1, ZHX2, ZHX3, ZIC1,
ZIC2, ZIC3, ZIC5, ZIK1, ZIM2, ZIM3, ZKSCAN1, ZKSCAN2, ZKSCAN3, ZKSCAN4, ZKSCAN5, ZKSCAN7, ZKSCAN8, ZMIZ1, ZMIZ2, ZMYM2, ZMYND11, ZMYND15, ZMYND8, ZNF10, ZNF100, ZNF101, ZNF107, ZNF112, ZNF114,
ZNF117, ZNF12, ZNF121, ZNF124, ZNF132, ZNF133, ZNF134, ZNF135, ZNF136, ZNF138, ZNF14, ZNF140, ZNF141, ZNF142, ZNF143, ZNF146, ZNF148, ZNF154, ZNF155, ZNF157, ZNF16, ZNF160, ZNF165, ZNF169, ZNF17,
ZNF174, ZNF175, ZNF18, ZNF180, ZNF181, ZNF182, ZNF184, ZNF189, ZNF19, ZNF195, ZNF197, ZNF2, ZNF20, ZNF200, ZNF202, ZNF205, ZNF207, ZNF208, ZNF211, ZNF212, ZNF213, ZNF214, ZNF215, ZNF217, ZNF219,
ZNF22, ZNF221, ZNF222, ZNF223, ZNF224, ZNF225, ZNF226, ZNF227, ZNF229, ZNF23, ZNF230, ZNF232, ZNF233, ZNF234, ZNF235, ZNF236, ZNF239, ZNF24, ZNF248, ZNF25, ZNF250, ZNF251, ZNF253, ZNF254, ZNF256,
ZNF257, ZNF26, ZNF260, ZNF263, ZNF264, ZNF266, ZNF267, ZNF268, ZNF273, ZNF274, ZNF275, ZNF276, ZNF277, ZNF28, ZNF280A, ZNF280B, ZNF280C, ZNF280D, ZNF281, ZNF282, ZNF283, ZNF284, ZNF285, ZNF286A, ZNF286B,
ZNF287, ZNF292, ZNF296, ZNF3, ZNF30, ZNF300, ZNF302, ZNF304, ZNF311, ZNF316, ZNF317, ZNF318, ZNF319, ZNF32, ZNF320, ZNF322, ZNF324, ZNF324B, ZNF326, ZNF329, ZNF331, ZNF333, ZNF334, ZNF335, ZNF337,
ZNF33A, ZNF33B, ZNF34, ZNF341, ZNF343, ZNF345, ZNF347, ZNF35, ZNF350, ZNF354A, ZNF354B, ZNF354C, ZNF358, ZNF362, ZNF366, ZNF367, ZNF37A, ZNF382, ZNF383, ZNF384, ZNF385A, ZNF391, ZNF394, ZNF395, ZNF396,
ZNF397, ZNF398, ZNF404, ZNF407, ZNF408, ZNF41, ZNF410, ZNF414, ZNF415, ZNF416, ZNF417, ZNF418, ZNF419, ZNF420, ZNF423, ZNF425, ZNF426, ZNF429, ZNF43, ZNF430, ZNF431, ZNF432, ZNF433, ZNF436, ZNF438,
ZNF439, ZNF44, ZNF440, ZNF441, ZNF442, ZNF443, ZNF444, ZNF445, ZNF446, ZNF449, ZNF45, ZNF451, ZNF454, ZNF460, ZNF461, ZNF462, ZNF467, ZNF468, ZNF469, ZNF470, ZNF471, ZNF473, ZNF479, ZNF48, ZNF480,
ZNF483, ZNF484, ZNF485, ZNF486, ZNF488, ZNF490, ZNF491, ZNF492, ZNF493, ZNF496, ZNF497, ZNF500, ZNF501, ZNF502, ZNF503, ZNF506, ZNF507, ZNF510, ZNF511, ZNF512, ZNF512B, ZNF513, ZNF514, ZNF516, ZNF517,
ZNF518A, ZNF518B, ZNF519, ZNF521, ZNF524, ZNF526, ZNF527, ZNF528, ZNF529, ZNF530, ZNF532, ZNF534, ZNF536, ZNF540, ZNF541, ZNF543, ZNF544, ZNF546, ZNF547, ZNF548, ZNF549, ZNF550, ZNF551, ZNF552, ZNF554,
ZNF555, ZNF556, ZNF557, ZNF558, ZNF559, ZNF560, ZNF561, ZNF562, ZNF563, ZNF564, ZNF565, ZNF566, ZNF567, ZNF568, ZNF569, ZNF57, ZNF570, ZNF571, ZNF572, ZNF573, ZNF574, ZNF575, ZNF576, ZNF577, ZNF578,
ZNF579, ZNF580, ZNF581, ZNF582, ZNF583, ZNF584, ZNF585A, ZNF585B, ZNF586, ZNF587, ZNF587B, ZNF589, ZNF592, ZNF593, ZNF594, ZNF596, ZNF597, ZNF599, ZNF600, ZNF605, ZNF606, ZNF607, ZNF610, ZNF611, ZNF613,
ZNF614, ZNF615, ZNF616, ZNF618, ZNF619, ZNF620, ZNF621, ZNF623, ZNF624, ZNF625, ZNF626, ZNF627, ZNF628, ZNF629, ZNF630, ZNF638, ZNF639, ZNF641, ZNF644, ZNF646, ZNF648, ZNF649, ZNF652, ZNF653, ZNF654,
ZNF655, ZNF658, ZNF660, ZNF662, ZNF664, ZNF665, ZNF667, ZNF668, ZNF669, ZNF670, ZNF671, ZNF672, ZNF674, ZNF675, ZNF676, ZNF677, ZNF679, ZNF680, ZNF681, ZNF682, ZNF683, ZNF684, ZNF687, ZNF688, ZNF689,
ZNF69, ZNF692, ZNF695, ZNF696, ZNF697, ZNF699, ZNF7, ZNF70, ZNF700, ZNF701, ZNF703, ZNF705A, ZNF705D, ZNF705G, ZNF707, ZNF708, ZNF709, ZNF71, ZNF710, ZNF711, ZNF713, ZNF714, ZNF716, ZNF718, ZNF721,
ZNF726, ZNF727, ZNF728, ZNF729, ZNF730, ZNF732, ZNF735, ZNF736, ZNF737, ZNF74, ZNF740, ZNF746, ZNF747, ZNF749, ZNF750, ZNF75A, ZNF75D, ZNF76, ZNF761, ZNF763, ZNF764, ZNF765, ZNF766, ZNF768, ZNF77,
ZNF770, ZNF771, ZNF772, ZNF773, ZNF774, ZNF775, ZNF776, ZNF777, ZNF778, ZNF780A, ZNF780B, ZNF781, ZNF782, ZNF784, ZNF785, ZNF786, ZNF787, ZNF789, ZNF79, ZNF790, ZNF791, ZNF792, ZNF793, ZNF799, ZNF8,
ZNF80, ZNF800, ZNF805, ZNF808, ZNF81, ZNF812P, ZNF813, ZNF814, ZNF816, ZNF821, ZNF823, ZNF827, ZNF829, ZNF83, ZNF835, ZNF836, ZNF837, ZNF84, ZNF841, ZNF844, ZNF845, ZNF846, ZNF85, ZNF850, ZNF860,
ZNF862, ZNF865, ZNF875, ZNF878, ZNF879, ZNF880, ZNF883, ZNF891, ZNF90, ZNF91, ZNF92, ZNF93, ZNF98, ZNF99, ZNHIT1, ZNHIT3, ZP3, ZPR1, ZRANB2, ZRANB3, ZSCAN1, ZSCAN10, ZSCAN16, ZSCAN18, ZSCAN2,
ZSCAN20, ZSCAN21, ZSCAN22, ZSCAN23, ZSCAN25, ZSCAN26, ZSCAN29, ZSCAN30, ZSCAN31, ZSCAN32, ZSCAN4, ZSCAN5A, ZSCAN5B, ZSCAN9, ZXDA, ZXDB, ZXDC, ZZZ3

Link: http://amigo.geneontology.org/amigo/term/GO:0031326
